sperm principal piece
Gallus gallus, Gene Ontology annotations

The segment of the sperm flagellum where the mitochondrial sheath ends, and the outer dense fibers (ODFs) associated with outer axonemal doublets 3 and 8 are replaced by the 2 longitudinal columns of the fibrous sheath (FS) which run the length of the principal piece and are stabilized by circumferential ribs. The principal piece makes up ~2/3 of the length of the sperm flagellum and is defined by the presence of the FS and of only 7 (rather than 9) ODFs which taper and then terminate near the distal end of the principal piece.

Identifier: GO:0097228
Parent terms: is a cellular anatomical structure; part of sperm flagellum
Aspect: cellular component
Evidence codes: IBA biological aspect of ancestor; IEA electronic annotation

Genes annotated directly (1):
- EFCAB2 (EF-hand calcium binding domain 2): is active in, IBA | located in, IEA

Genes annotated directly: located in, IEA (25):
UNC119B, MAFIP, AK7, IFT27, DNAH10, DNAH8, SPMIP6, TEKT2, TUBB3, DNALI1, TSGA10, CFAP58, IFT172, CCDC34, TUBB1, IFT81, CFAP45, GAS8, DNAJB13, TTC29, KIF2A, ENKUR, PFKM, DNAH17, NME8
